somite development
Mus musculus, Gene Ontology annotations

The progression of a somite from its initial formation to the mature structure. Somites are mesodermal clusters that are arranged segmentally along the anterior posterior axis of an embryo.

Identifier: GO:0061053
Parent terms: is a epithelium development; part of embryo development
Child terms with annotated genes: somitogenesis (71); myotome development (3); sclerotome development (4)
Aspect: biological process
Evidence codes: IBA biological aspect of ancestor; IEA electronic annotation; IEP expression pattern; IGI genetic interaction; IMP mutant phenotype; ISO sequence orthology

Genes annotated directly (15):
- Frzb (frizzled-related protein): involved in, IEP PMID:10654605
- Ihh (Indian hedgehog): involved in, IMP PMID:11517919; IEA
- Loxl3 (lysyl oxidase-like 3): involved in, IMP PMID:26954549
- Meox1 (mesenchyme homeobox 1): involved in, IMP PMID:19520072; IBA
- Meox2 (mesenchyme homeobox 2): involved in, IBA
- Mthfd1 (methylenetetrahydrofolate dehydrogenase (NADP+ dependent), methenyltetrahydrofolate cyclohydrolase, formyltetrahydrofolate synthase): involved in, IMP PMID:23704330
- Nog (noggin): acts upstream of or within, IMP PMID:16712836
- Nup133 (nucleoporin 133): acts upstream of or within, IMP (occurs in somite) PMID:18539113
- Ptch1 (patched 1): involved in, IMP PMID:11517919; IEA; ISO
- Rad51b (RAD51 paralog B): acts upstream of or within, IMP PMID:10567591
- Rbbp6 (retinoblastoma binding protein 6, ubiquitin ligase): acts upstream of or within, IMP PMID:17470788
- Shh (sonic hedgehog signaling molecule): involved in, IMP PMID:11517919; IEA
- Smo (smoothened, frizzled class receptor): involved in, IMP PMID:11517919
- Wnt11 (WNT family member 11): acts upstream of or within, IGI with Wnt5a PMID:25813538
- Wnt5a (WNT family member 5A): acts upstream of or within, IGI with Wnt11 PMID:25813538

Further genes annotated to more specific terms (72):
Abi1, Atm, Axin2, Bmpr1a, Cobl, Crb2, Dkk1, Dll1, Dll3, Ep300, Epb41l5, Foxa2, Foxb1, Foxc1, Foxc2, Foxf1, Gdf3, Hes7, Ifitm1, Kat2a, Kdm6a, Lef1, Lfng, Lhx1, Lrp6,
Med12, Mesp1, Mesp2, Mib1, Msgn1, Myf5, Myf6, Nckap1, Nkx3-1, Nle1, Nrarp, Otx2, Palb2, Pax1, Pcdh8, Plxna2, Pofut1, Poglut1, Ppp2r3a, Prkdc, Psen1, Psen2, Rbpj, Ripply1, Ripply2,
Ror2, Scx, Sema3c, Sfrp1, Sfrp2, Six1, Six4, Smad3, Smad4, T, Taf10, Tbx18, Tbx6, Tcap, Tcf15, Tmed2, Trp53, Ttn, Wdr19, Wnt3a, Xrcc2, Zeb2
